Organism: Nakaseomyces glabratus CBS 138
Source: Gene Ontology annotations
Aspect: cellular component
Evidence codes: IEA electronic annotation

Genes annotated directly: part of, IEA (4):
CAGL0F07139g CAGL0J03630g CAGL0L05896g CAGL0L08404g

GO term: U2-type spliceosomal complex
Any spliceosomal complex that forms during the splicing of a messenger RNA primary transcript to excise an intron that has canonical consensus sequences near the 5' and 3' ends.
Identifier: GO:0005684
Synonyms: major (U2-type) spliceosomal complex; major spliceosomal complex
Parent terms: is a spliceosomal complex
